# cilium movement involved in cell motility

Organism: Danio rerio
Source: FishEnrichr library Phenotype GeneRIF Predicted zscore
Set type: genes predicted for the term from their co-expression with genes already linked to it

Genes (53):
- msc (musculin (activated B-cell factor-1))
- nr5a1a (nuclear receptor subfamily 5, group A, member 1a)
- piwil1 (piwi-like RNA-mediated gene silencing 1)
- zic3 (zic family member 3 heterotaxy 1 (odd-paired homolog, Drosophila))
- drc4 (dynein regulatory complex subunit 4)
- mmachc (metabolism of cobalamin associated C)
- abrab (actin binding Rho activating protein b)
- dnaaf11 (dynein axonemal assembly factor 11)
- mul2 (mitochondrial E3 ubiquitin protein ligase 2)
- cpap (centrosome assembly and centriole elongation protein)
- adarb1a (adenosine deaminase RNA specific B1a)
- olfm1b (olfactomedin 1b)
- slit2 (slit homolog 2 (Drosophila))
- draxina (dorsal inhibitory axon guidance protein a)
- reep6 (receptor accessory protein 6)
- scube1 (signal peptide, CUB domain, EGF-like 1)
- mtf1 (metal-regulatory transcription factor 1)
- pcdh15a (protocadherin-related 15a)
- nphs1 (NPHS1 adhesion molecule, nephrin)
- cdx1b (caudal type homeobox 1 b)
- tgfb1a (transforming growth factor, beta 1a)
- fgf1a (fibroblast growth factor 1a)
- cyp21a2 (cytochrome P450 family 21 subfamily A member 2)
- kctd12.1 (potassium channel tetramerization domain containing 12, tandem duplicate 1)
- casp2 (caspase 2, apoptosis-related cysteine peptidase)
- p2rx3a (purinergic receptor P2X, ligand-gated ion channel, 3a)
- gpr151 (G protein-coupled receptor 151)
- sycp1 (synaptonemal complex protein 1)
- sox17 (SRY-box transcription factor 17)
- ahi1 (Abelson helper integration site 1)
- hs2st1a (heparan sulfate 2-O-sulfotransferase 1a)
- pgr (progesterone receptor)
- ndr2 (nodal-related 2)
- nr4a3 (nuclear receptor subfamily 4, group A, member 3)
- msi2b (musashi RNA-binding protein 2b)
- zic2a (zic family member 2 (odd-paired homolog, Drosophila), a)
- rxfp1 (relaxin family peptide receptor 1)
- ldb2a (LIM domain binding 2a)
- dmrt1 (doublesex and mab-3 related transcription factor 1)
- kcnip3b (potassium voltage-gated channel interacting protein 3b)
- gcgrb (glucagon receptor b)
- stmn4 (stathmin-like 4)
- prickle2b (prickle homolog 2b)
- nsfa (N-ethylmaleimide-sensitive factor a)
- clcn2b (chloride voltage-gated channel 2b)
- zdhhc16a (zDHHC palmitoyltransferase 16a)
- hsp70.3 (heat shock cognate 70-kd protein, tandem duplicate 3)
- aicda (activation induced cytidine deaminase)
- rab6a (RAB6A, member RAS oncogene family)
- kif17 (kinesin family member 17)
- sim1a (SIM bHLH transcription factor 1a)
- hsp90aa1.2 (heat shock protein 90 alpha family class A member 1, tandem duplicate 2)
- opn4xb (opsin 4xb)
